Niemann-Pick disease type C1
Rattus norvegicus, Alliance of Genome Resources disease annotations

A Niemann-Pick disease that has material basis in an autosomal recessive mutation of the NPC1 gene on chromosome 18q11.2.

Identifier: DOID:0070113
Synonyms: Neurovisceral Storage Disease with Vertical Supranuclear Ophthalmoplegia; Niemann Pick Disease, Chronic Neuronopathic Form; Niemann Pick disease, Subacute Juvenile Form; Niemann-Pick disease type C1, adult form; Niemann-Pick disease type C1, juvenile form; Niemann-Pick disease with cholesterol esterification block
Parent terms: is a Niemann-Pick disease
Evidence codes: IEA electronic annotation

Associated genes (2):
- Npc1 (NPC intracellular cholesterol transporter 1): implicated via orthology, IEA based on NCR1 (Sce), NPC1 (Hsa), Npc1 (Mmu), Npc1a (Dme)
- Npc1l1 (NPC1 like intracellular cholesterol transporter 1): implicated via orthology, IEA based on NCR1 (Sce)
